Organism: Mus musculus
Source: Gene Ontology annotations
Aspect: biological process
Evidence codes: IEP expression pattern

Genes annotated directly (1):
- Celf4 (CUGBP, Elav-like family member 4): acts upstream of or within, IEP (occurs in retina) PMID:23932931

GO term: regulation of retina development in camera-type eye
Any process that modulates the frequency, rate or extent of retina development in camera-type eye.
Identifier: GO:1902866
Synonyms: regulation of retina development in camera-style eye
Parent terms: is a regulation of developmental process
Regulates: regulates retina development in camera-type eye
